Gene set: RPG1
Species: Saccharomyces cerevisiae
Database: YeastEnrichr library PPI Hubs BioGRID 2018
Set type: interaction partners of the named gene

Genes (111):
- AIM4 (Aim4p)
- ARB1 (ATP-binding cassette family ATPase ARB1)
- ASC1 (40S ribosomal protein RACK1 ASC1)
- AUR1 (inositol phosphorylceramide synthase)
- BFR1 (Bfr1p)
- BRE5 (Bre5p)
- CBF5 (pseudouridine synthase CBF5)
- CCT3 (chaperonin-containing T-complex subunit CCT3)
- CDC24 (Rho family guanine nucleotide exchange factor CDC24)
- CDC28 (cyclin-dependent serine/threonine-protein kinase CDC28)
- CDH1 (Cdh1p)
- CEG1 (mRNA guanylyltransferase)
- CKA1 (casein kinase 2 catalytic subunit CKA1)
- CKA2 (casein kinase 2 catalytic subunit CKA2)
- CKB1 (casein kinase 2 regulatory subunit CKB1)
- CKB2 (casein kinase 2 regulatory subunit CKB2)
- CRM1 (exportin CRM1)
- CSE4 (centromeric DNA-binding histone H3-like protein CSE4)
- CTF19 (Ctf19p)
- DHH1 (DExD/H-box ATP-dependent RNA helicase DHH1)
- DSN1 (MIND complex subunit DSN1)
- DUF1 (Duf1p)
- END3 (End3p)
- ESP1 (separase)
- FUN12 (translation initiation factor eIF5B)
- GCD11 (translation initiation factor eIF2 subunit gamma)
- GCN5 (histone acetyltransferase GCN5)
- GIS2 (mRNA-binding translational activator GIS2)
- GYP5 (GTPase-activating protein GYP5)
- HAT1 (histone acetyltransferase catalytic subunit HAT1)
- HCR1 (translation initiation factor eIF3 core subunit j)
- HSC82 (Hsp90 family chaperone HSC82)
- HSP104 (chaperone ATPase HSP104)
- HSP60 (chaperone ATPase HSP60)
- HYP2 (translation elongation factor eIF-5A)
- LAA1 (AP-1 complex accessory protein LAA1)
- LAS1 (rRNA-processing protein LAS1)
- MED2 (Med2p)
- MLC1 (Mlc1p)
- MMS22 (Mms22p)
- MOB1 (Mob1p)
- MPS3 (Mps3p)
- MRP4 (mitochondrial 37S ribosomal protein uS2m MRP4)
- NAB2 (mRNA-binding protein NAB2)
- NDL1 (Ndl1p)
- NIP1 (translation initiation factor eIF3 core subunit c)
- NOP53 (Nop53p)
- OSH2 (oxysterol-binding protein related protein OSH2)
- PAB1 (polyadenylate-binding protein)
- PBA1 (Pba1p)
- PCI8 (Pci8p)
- PCL1 (Pcl1p)
- PHO85 (cyclin-dependent serine/threonine-protein kinase PHO85)
- PRT1 (translation initiation factor eIF3 core subunit b)
- PUF3 (mRNA-binding protein PUF3)
- RCF1 (respiratory supercomplex assembly factor RCF1)
- RIO2 (protein kinase RIO2)
- RLI1 (Fe-S cluster-binding ribosome biosynthesis protein)
- RLP7 (Rlp7p)
- RPB4 (DNA-directed RNA polymerase II subunit RPB4)
- RPB7 (DNA-directed RNA polymerase II subunit RPB7)
- RPL16A (60S ribosomal protein uL13 RPL16A)
- RPN1 (proteasome regulatory particle base subunit RPN1)
- RPN11 (proteasome regulatory particle lid subunit RPN11)
- RPS0A (40S ribosomal protein uS2 RPS0A)
- RPS0B (40S ribosomal protein uS2 RPS0B)
- RPS13 (40S ribosomal protein uS15 RPS13)
- RPS2 (40S ribosomal protein uS5 RPS2)
- RPS22A (40S ribosomal protein uS8 RPS22A)
- RPS23A (40S ribosomal protein uS12 RPS23A)
- RPS23B (40S ribosomal protein uS12 RPS23B)
- RPS3 (40S ribosomal protein uS3 RPS3)
- RPS4A (40S ribosomal protein eS4 RPS4A)
- RPS7A (40S ribosomal protein eS7 RPS7A)
- RPS8A (40S ribosomal protein eS8 RPS8A)
- RPS9A (40S ribosomal protein uS4 RPS9A)
- RRG8 (Rrg8p)
- RRI2 (Rri2p)
- RTC3 (Rtc3p)
- SAM50 (SAM complex subunit SAM50)
- SBP1 (Sbp1p)
- SLA2 (Sla2p)
- SSA1 (Hsp70 family ATPase SSA1)
- SSC1 (Hsp70 family ATPase SSC1)
- SUA7 (transcription factor SUA7)
- SUI1 (translation initiation factor eIF1)
- SUI2 (translation initiation factor eIF2 subunit alpha)
- SUI3 (translation initiation factor eIF2 subunit beta)
- SUP35 (translation termination factor GTPase eRF3)
- SUP45 (translation termination factor eRF1)
- SWH1 (oxysterol-binding protein related protein SWH1)
- TFS1 (Tfs1p)
- TIF34 (translation initiation factor eIF3 subunit i)
- TIF35 (translation initiation factor eIF3 core subunit g)
- TIF4631 (translation initiation factor eIF4G)
- TIF5 (translation initiation factor eIF5)
- TIF6 (translation initiation factor 6)
- TMA108 (Tma108p)
- TMA46 (translation machinery-associated protein TMA46)
- TMC1 (Tmc1p)
- TOM1 (E3 ubiquitin-protein ligase TOM1)
- TPD3 (protein phosphatase 2A structural subunit TPD3)
- TUB1 (alpha-tubulin TUB1)
- UBC
- UBC9 (E2 SUMO-conjugating protein UBC9)
- UBP3 (mRNA-binding ubiquitin-specific protease UBP3)
- ULP1 (SUMO protease ULP1)
- ULP2 (SUMO protease ULP2)
- URN1 (Urn1p)
- VAB2 (Vab2p)
- YTA6 (putative AAA family ATPase YTA6)
